Organism: Homo sapiens
Source: Enrichr library Rummagene transcription factors
Set type: gene sets mined from supplementary tables of open-access papers
Resource: https://rummagene.com/

Genes (49):
- KCNV1 (potassium voltage-gated channel modifier subfamily V member 1)
- SDR16C5 (short chain dehydrogenase/reductase family 16C member 5)
- FOXD3 (forkhead box D3)
- MLEC (malectin)
- CEP162 (centrosomal protein 162)
- GORAB (golgin, RAB6 interacting)
- ANAPC1 (anaphase promoting complex subunit 1)
- CNTNAP5 (contactin associated protein family member 5)
- ZFP36 (ZFP36 zinc finger CCCH-type)
- CRTC3 (CREB regulated transcription coactivator 3)
- CLEC3A (C-type lectin domain family 3 member A)
- SIGLEC10 (sialic acid binding Ig like lectin 10)
- TMEM169 (transmembrane protein 169)
- PDZD2 (PDZ domain containing 2)
- HS6ST3 (heparan sulfate 6-O-sulfotransferase 3)
- NFIA (nuclear factor I A)
- ORM1 (orosomucoid 1)
- LDAF1 (lipid droplet assembly factor 1)
- CCDC141 (coiled-coil domain containing 141)
- PADI1 (peptidyl arginine deiminase 1)
- HDAC11 (histone deacetylase 11)
- IL16 (interleukin 16)
- GCH1 (GTP cyclohydrolase 1)
- FBXO48 (F-box protein 48)
- SIGLEC16 (sialic acid binding Ig like lectin 16 (gene/pseudogene))
- ARL5C (ARF like GTPase 5C)
- PGLYRP2 (peptidoglycan recognition protein 2)
- KRTAP19-3 (keratin associated protein 19-3)
- SCN4A (sodium voltage-gated channel alpha subunit 4)
- PKD2L2 (polycystin 2 like 2, transient receptor potential cation channel)
- TFPI (tissue factor pathway inhibitor)
- ORM2 (orosomucoid 2)
- ADIPOR1 (adiponectin receptor 1)
- RAD23A (RAD23 nucleotide excision repair protein A)
- GUF1 (GTP binding elongation factor GUF1)
- MAP2K2 (mitogen-activated protein kinase kinase 2)
- KCNQ1 (potassium voltage-gated channel subfamily Q member 1)
- CHRNA2 (cholinergic receptor nicotinic alpha 2 subunit)
- PSMG4 (proteasome assembly chaperone 4)
- RTTN (rotatin)
- NIBAN3 (niban apoptosis regulator 3)
- ADAMTSL1 (ADAMTS like 1)
- SYPL2 (synaptophysin like 2)
- GRIN2D (glutamate ionotropic receptor NMDA type subunit 2D)
- LMBR1 (limb development membrane protein 1)
- ACTN4 (actinin alpha 4)
- LHX2 (LIM homeobox 2)
- SLC34A1 (solute carrier family 34 member 1)
- SIGLEC11 (sialic acid binding Ig like lectin 11)

Gene set: PMC7825356-8844261.f3.docx-32-ZNF284 ZNF284
Study: PMC7825356
